regulation of low-density lipoprotein particle clearance
Bos taurus, Gene Ontology annotations

Any process that modulates the rate, frequency or extent of low-density lipoprotein particle clearance. Low-density lipoprotein particle clearance is the process in which a low-density lipoprotein particle is removed from the blood via receptor-mediated endocytosis and its constituent parts degraded.

Identifier: GO:0010988
Parent terms: is a regulation of lipoprotein particle clearance
Regulates: regulates low-density lipoprotein particle clearance
Child terms with annotated genes: negative regulation of low-density lipoprotein particle clearance (4)
Aspect: biological process
Evidence codes: IEA electronic annotation

Genes annotated directly (1):
- NR1H4 (nuclear receptor subfamily 1 group H member 4): involved in, IEA

Further genes annotated to more specific terms (4):
- APOC3 (apolipoprotein C3)
- IL19 (interleukin 19)
- LDLR (low density lipoprotein receptor)
- MYLIP (myosin regulatory light chain interacting protein)
